Organism: Mus musculus
Source: Alliance of Genome Resources disease annotations
Evidence codes: IEA electronic annotation

Associated genes (1):
- Bscl2 (BSCL2 lipid droplet biogenesis associated, seipin): implicated via orthology, IEA based on BSCL2 (Hsa)

Disease: hereditary spastic paraplegia 17
A hereditary spastic paraplegia that has material basis in mutation in the BSCL2 gene on chromosome 11q12.
Identifier: DOID:0110770
Synonyms: autosomal dominant spastic paraplegia 17; autosomal dominant spastic paraplegia type 17; Silver spastic paraplegia syndrome; Silver syndrome; spastic paraplegia 17; spastic paraplegia-amyotrophy of hands and feet
Parent terms: is a autosomal dominant disease; is a hereditary spastic paraplegia
